Organism: Homo sapiens
Source: Gene Ontology annotations
Aspect: cellular component
Further genes annotated only to more specific terms: 1031
Evidence codes: IBA biological aspect of ancestor; IDA direct assay; IEA electronic annotation; ISS sequence or structural similarity; NAS non-traceable author statement; TAS traceable author statement

Genes annotated directly (63):
- APP (amyloid beta precursor protein): colocalizes with, IDA (part of hippocampal neuron) PMID:25390368 | located in, IEA
- ARHGEF7 (Rho guanine nucleotide exchange factor 7): located in, IDA PMID:21048939
- ATCAY (ATCAY kinesin light chain interacting caytaxin): located in, IDA PMID:16899818; IEA
- ATF4 (activating transcription factor 4): located in, IDA (part of substantia nigra; part of neuron) PMID:23392669
- ATP13A2 (ATPase cation transporting 13A2): located in, IDA (part of cerebral cortex neuron) PMID:22186024; IEA
- CD200 (CD200 molecule): located in, ISS (part of cerebellar neuron)
- CDC42 (cell division cycle 42): located in, IDA PMID:21048939
- CDH13 (cadherin 13): located in, IDA PMID:10737605
- CDK5 (cyclin dependent kinase 5): located in, ISS (part of brain; part of cerebellar neuron; part of brain; part of hippocampal neuron)
- CDK5R2 (cyclin dependent kinase 5 regulatory subunit 2): located in, ISS (part of brain; part of cerebellar neuron; part of brain; part of hippocampal neuron); IEA
- CIB1 (calcium and integrin binding 1): located in, IDA PMID:21215777; IEA
- CLN3 (CLN3 lysosomal/endosomal transmembrane protein, battenin): located in, IDA PMID:10332042; IEA
- CPEB3 (cytoplasmic polyadenylation element binding protein 3): is active in, IBA | located in, IDA PMID:22730302; ISS
- CX3CL1 (C-X3-C motif chemokine ligand 1): located in, ISS (part of astrocyte); IEA
- DCTN1 (dynactin subunit 1): located in, IDA (part of spinal cord motor neuron) PMID:18364389
- DCX (doublecortin): located in, IDA PMID:14741102; IEA
- DOCK7 (dedicator of cytokinesis 7): located in, TAS PMID:16982419
- DTNBP1 (dystrobrevin binding protein 1): is active in, IBA | located in, IDA PMID:16980328
- DVL1 (dishevelled segment polarity protein 1): located in, IDA (part of neuron) PMID:19625296
- EPHA5 (EPH receptor A5): is active in, ISS
- FMR1 (fragile X messenger ribonucleoprotein 1): is active in, IBA | located in, IDA PMID:18093976; IEA
- GHSR (growth hormone secretagogue receptor): located in, IDA PMID:12890514
- GNA12 (G protein subunit alpha 12): located in, IDA PMID:15525651
- GRIN2B (glutamate ionotropic receptor NMDA type subunit 2B): located in, ISS (part of hippocampal neuron)
- GRIN3A (glutamate ionotropic receptor NMDA type subunit 3A): located in, IDA PMID:17658481; IEA
- INPP5K (inositol polyphosphate-5-phosphatase K): is active in, IBA | located in, IDA PMID:10753883
- LRRK2 (leucine rich repeat kinase 2): located in, IDA (part of neuron) PMID:19625296; IDA PMID:21048939
- MAP1A (microtubule associated protein 1A): located in, ISS (part of dorsal root ganglion; existence overlaps spinal cord development)
- MARK4 (microtubule affinity regulating kinase 4): located in, IDA PMID:14594945
- MYO1D (myosin ID): located in, ISS (part of Purkinje cell layer of cerebellar cortex); IEA
- MYO5A (myosin VA): located in, NAS PMID:10391919
- NRCAM (neuronal cell adhesion molecule): located in, NAS PMID:8812479
- NRP1 (neuropilin 1): located in, IEA; ISS (part of cortical intermediate zone; part of cortical plate) PMID:22683681
- PACRG (parkin coregulated): is active in, IBA | located in, IDA PMID:14532270; IEA
- PGRMC1 (progesterone receptor membrane component 1): located in, ISS (part of hippocampal neuron; part of cerebral cortex neuron); IEA
- PPP2R1A (protein phosphatase 2 scaffold subunit Aalpha): located in, IDA PMID:15525651
- PRKN (parkin RBR E3 ubiquitin protein ligase): located in, IDA (part of neuron of the substantia nigra) PMID:12925569; IEA
- PSEN1 (presenilin 1): located in, IDA PMID:15004326; IEA
- PTEN (phosphatase and tensin homolog): is active in, ISS
- PTGS2 (prostaglandin-endoperoxide synthase 2): is active in, IBA | located in, IDA PMID:12355421; IEA
- RAB13 (RAB13, member RAS oncogene family): located in, IDA PMID:20008558
- RAB39B (RAB39B, member RAS oncogene family): located in, IDA (part of neuron) PMID:24006491
- RAC3 (Rac family small GTPase 3): is active in, IBA | located in, IDA PMID:16525025
- RASGRF1 (Ras protein specific guanine nucleotide releasing factor 1): located in, NAS PMID:10918068
- RIT2 (Ras like without CAAX 2): located in, IDA PMID:21957239
- SHANK2 (SH3 and multiple ankyrin repeat domains 2): located in, ISS (part of hippocampal neuron)
- SLC12A2 (solute carrier family 12 member 2): located in, IDA (existence overlaps juvenile stage; part of cerebral cortex neuron; part of parietal cortex) PMID:16227993
- SLC12A5 (solute carrier family 12 member 5): is active in, IBA | located in, IDA (existence overlaps juvenile stage; part of cerebral cortex neuron; part of parietal cortex) PMID:16227993; IEA
- SLC1A3 (solute carrier family 1 member 3): located in, ISS (part of retina; part of inner plexiform layer of retina; part of retina; part of outer plexiform layer of retina); IEA
- SLC2A13 (solute carrier family 2 member 13): located in, IDA (part of brain; part of hippocampal formation; part of brain; part of thalamic complex; part of brain) PMID:19607714; IEA
- SLC32A1 (solute carrier family 32 member 1): located in, IDA PMID:12115694; IEA
- SLC4A8 (solute carrier family 4 member 8): located in, ISS (part of cerebral cortex; part of hippocampal formation; part of hippocampus pyramidal layer; part of Ammon's horn; part of dentate gyrus granule cell layer); ISS; IEA
- SLC6A3 (solute carrier family 6 member 3): located in, IDA PMID:21957239; IEA
- SMN1: located in, IDA PMID:18093976; IEA
- STMN2 (stathmin 2): is active in, IBA | located in, IDA PMID:21215777
- STX1A (syntaxin 1A): located in, IDA PMID:12115694; IEA
- SV2A (synaptic vesicle glycoprotein 2A): is active in, IBA; IEA
- SYP (synaptophysin): located in, IDA PMID:8838578; ISS (part of cerebral cortex neuron); IEA
- SYT1 (synaptotagmin 1): located in, ISS (part of cerebral cortex neuron); IEA
- SYT11 (synaptotagmin 11): located in, IDA (part of neuron of the substantia nigra) PMID:12925569
- TAOK2 (TAO kinase 2): located in, IEA; ISS (part of cortical intermediate zone; part of cortical plate) PMID:22683681
- TH (tyrosine hydroxylase): located in, IDA PMID:17135716; IEA
- UBB (ubiquitin B): located in, IDA PMID:17571083

Genes annotated directly: is active in, IBA (80):
PTGS1, ADCYAP1, IGSF9B, KCNN1, RGS9, STMN3, PCSK1, RGS9BP, SSTR1, RTN3, CDH2, RGS11, CNTN3, MFAP3L, NPY1R, NPY6RP, RIC3, HSPG2, INPP5J, KCNN3, PTGDR2, INPP5B, OCRL, ANK2, NCAM2,
MCHR1, SSTR3, CHL1, STMN1, CPEB4, FXR1, SSTR4, STAU2, GPR149, NPY4R, IFT20, TMIGD2, RGS7, KIF17, RTN1, OPRM1, NRSN2, TENM1, CTHRC1, RTN2, NPBWR2, OPRD1, RELN, CHAT, CADM1,
OPRK1, STMN4, TPH1, GIT1, SSTR5, BBS2, PRLHR, NPY4R2, CRHR1, NPBWR1, CPEB2, CPEB1, VIP, KCNN4, BBS7, SSTR2, RGS7BP, TMIGD1, NCAM1, CMKLR2, TENM3, PCSK2, CYFIP2, ANK1, STMND1,
RTN4, OPRL1, NAPEPLD, FXR2, RGS6

Genes annotated directly: located in, IEA (75):
- ABI1 (abl interactor 1)
- ACOT7 (acyl-CoA thioesterase 7)
- ADAM21 (ADAM metallopeptidase domain 21)
- AMIGO1 (adhesion molecule with Ig like domain 1)
- ASIC2 (acid sensing ion channel subunit 2)
- ATP1A2 (ATPase Na+/K+ transporting subunit alpha 2)
- AURKA (aurora kinase A)
- BCL11B (BCL11 transcription factor B)
- BRAF (B-Raf proto-oncogene, serine/threonine kinase)
- CALB1 (calbindin 1)
- CAMKK2 (calcium/calmodulin dependent protein kinase kinase 2)
- CCDC120 (coiled-coil domain containing 120)
- CLSTN1 (calsyntenin 1)
- CNTN2 (contactin 2)
- CPNE5 (copine 5)
- DBN1 (drebrin 1)
- DBNL (drebrin like)
- DIAPH1 (diaphanous related formin 1)
- DNAAF4 (dynein axonemal assembly factor 4)
- EXOC3 (exocyst complex component 3)
- FAT3 (FAT atypical cadherin 3)
- FLRT1 (fibronectin leucine rich transmembrane protein 1)
- GABBR2 (gamma-aminobutyric acid type B receptor subunit 2)
- GRIA1 (glutamate ionotropic receptor AMPA type subunit 1)
- GRIN2A (glutamate ionotropic receptor NMDA type subunit 2A)
- GRM1 (glutamate metabotropic receptor 1)
- GRM2 (glutamate metabotropic receptor 2)
- GRM3 (glutamate metabotropic receptor 3)
- GRM5 (glutamate metabotropic receptor 5)
- HAP1 (huntingtin associated protein 1)
- HDAC6 (histone deacetylase 6)
- HMGB1 (high mobility group box 1)
- HOMER1 (homer scaffold protein 1)
- HYCC1 (hyccin PI4KA lipid kinase complex subunit 1)
- KIF1A (kinesin family member 1A)
- KIF5A (kinesin family member 5A)
- KIF5B (kinesin family member 5B)
- KIF5C (kinesin family member 5C)
- LYPD6 (LY6/PLAUR domain containing 6)
- MACO1 (macoilin 1)
- MAPK8IP1 (mitogen-activated protein kinase 8 interacting protein 1)
- MECP2 (methyl-CpG binding protein 2)
- MYH10 (myosin heavy chain 10)
- MYO10 (myosin X)
- NCDN (neurochondrin)
- NEFL (neurofilament light chain)
- NEU4 (neuraminidase 4)
- NF2 (NF2, moesin-ezrin-radixin like (MERLIN) tumor suppressor)
- P2RX3 (purinergic receptor P2X 3)
- PARK7 (Parkinsonism associated deglycase)
- POU4F1 (POU class 4 homeobox 1)
- PRR7 (proline rich 7, synaptic)
- PTPRF (protein tyrosine phosphatase receptor type F)
- PTPRS (protein tyrosine phosphatase receptor type S)
- RAB21 (RAB21, member RAS oncogene family)
- RACK1 (receptor for activated C kinase 1)
- RAP1A (RAP1A, member of RAS oncogene family)
- RAP1GAP2 (RAP1 GTPase activating protein 2)
- RNF112 (ring finger protein 112)
- SBF1 (SET binding factor 1)
- SCN9A (sodium voltage-gated channel alpha subunit 9)
- STX4 (syntaxin 4)
- SYT4 (synaptotagmin 4)
- SYT5 (synaptotagmin 5)
- TBC1D24 (TBC1 domain family member 24)
- TIAM2 (TIAM Rac1 associated GEF 2)
- TNN (tenascin N)
- TRPV1 (transient receptor potential cation channel subfamily V member 1)
- TSGA10 (testis specific 10)
- UFL1 (UFM1 specific ligase 1)
- UNC5A (unc-5 netrin receptor A)
- UPF3A (UPF3A regulator of nonsense mediated mRNA decay)
- VIM (vimentin)
- VPS35 (VPS35 retromer complex component)
- WDR47 (WD repeat domain 47)

Genes annotated directly: located in, ISS (17):
- ADGRL1 (adhesion G protein-coupled receptor L1)
- CX3CR1 (C-X3-C motif chemokine receptor 1)
- CXADR (CXADR cell adhesion molecule)
- DNM2 (dynamin 2)
- GRIP1 (glutamate receptor interacting protein 1)
- KIF1B (kinesin family member 1B)
- MICALL2 (MICAL like 2)
- NSMF (NMDA receptor synaptonuclear signaling and neuronal migration factor)
- PTPRO (protein tyrosine phosphatase receptor type O)
- RAPGEF2 (Rap guanine nucleotide exchange factor 2)
- RTN4RL2 (reticulon 4 receptor like 2)
- SHANK3 (SH3 and multiple ankyrin repeat domains 3)
- SLC17A6 (solute carrier family 17 member 6)
- STX3 (syntaxin 3)
- UNC13A (unc-13 homolog A)
- VAMP2 (vesicle associated membrane protein 2)
- VAMP7 (vesicle associated membrane protein 7)

Genes annotated directly: located in, ISS; IEA (23):
- ANKS1A (ankyrin repeat and sterile alpha motif domain containing 1A)
- ATP7A (ATPase copper transporting alpha)
- AVIL (advillin)
- CDK5R1 (cyclin dependent kinase 5 regulatory subunit 1)
- EPHA8 (EPH receptor A8)
- FGF13 (fibroblast growth factor 13)
- FRMD7 (FERM domain containing 7)
- GLRA1 (glycine receptor alpha 1)
- GPM6A (glycoprotein M6A)
- GRP (gastrin releasing peptide)
- IQGAP1 (IQ motif containing GTPase activating protein 1)
- MAP2 (microtubule associated protein 2)
- MAP7D2 (MAP7 domain containing 2)
- MAST1 (microtubule associated serine/threonine kinase 1)
- MPST (mercaptopyruvate sulfurtransferase)
- NMB (neuromedin B)
- PI4K2A (phosphatidylinositol 4-kinase type 2 alpha)
- PLPPR1 (phospholipid phosphatase related 1)
- PNLIPRP2 (pancreatic lipase related protein 2 (gene/pseudogene))
- RTN4R (reticulon 4 receptor)
- SHANK1 (SH3 and multiple ankyrin repeat domains 1)
- SLC30A3 (solute carrier family 30 member 3)
- SNAP25 (synaptosome associated protein 25)

Genes annotated directly: is active in, IBA | located in, IEA (11):
STAU1, SLC6A4, C9orf72, ANKRD27, DLG3, KLHL14, DLG1, DLG2, DLG4, TPH2, NPY5R

Genes annotated directly: is active in, IBA | located in, ISS; IEA (5):
- FAM107A (family with sequence similarity 107 member A)
- NRSN1 (neurensin 1)
- TENM4 (teneurin transmembrane protein 4)
- CYFIP1 (cytoplasmic FMR1 interacting protein 1)
- LIMK1 (LIM domain kinase 1)

Genes annotated directly: is active in, IEA (5):
- CD2AP (CD2 associated protein)
- NPR2 (natriuretic peptide receptor 2)
- KCNQ1 (potassium voltage-gated channel subfamily Q member 1)
- AP3B2 (adaptor related protein complex 3 subunit beta 2)
- VPS13A (vacuolar protein sorting 13 homolog A)

Genes annotated directly: is active in, IBA | located in, ISS (5):
TENM2, RPH3A, PICK1, GRIN1, ANK3

Complexes and other annotated entities (1):
- Amyloid-beta protein 42 oligomeric complex: colocalizes with, IDA (part of hippocampal neuron) PMID:25390368

GO term: neuron projection
A prolongation or process extending from a nerve cell, e.g. an axon or dendrite.
Identifier: GO:0043005
Synonyms: neuron process; neuron protrusion; neuronal cell projection
Parent terms: is a plasma membrane bounded cell projection
Child terms with annotated genes: axon (660); dendrite (628); stereocilium (64); neuron projection membrane (67); neuron projection terminus (132); neuron spine (178); rod spherule (1); kinocilium (11); neuron projection branch point (1); cell body fiber (7); dendritic tree (630); Lewy neurite (1); photoreceptor cell cilium (130); neuron projection cytoplasm (88); dendritic filopodium (2); growth cone lamellipodium (1); proximal neuron projection (3); growth cone filopodium (2)
